GO term: sucrose alpha-glucosidase activity
Species: Saccharomyces cerevisiae S288C
Database: Gene Ontology annotations
Description: Catalysis of the reaction: sucrose + H2O = alpha-D-glucose + beta-D-fructose.
Identifier: GO:0004575
Synonyms: sucrose alpha-D-glucohydrolase activity
Parent terms: is a beta-fructofuranosidase activity; is a alpha-glucosidase activity
Aspect: molecular function
Evidence codes: IBA biological aspect of ancestor; IDA direct assay

Genes annotated directly (4):
- IMA1 (oligo-1,6-glucosidase IMA1): enables, IDA PMID:24649402
- IMA2 (oligo-1,6-glucosidase IMA2): enables, IDA PMID:24649402
- IMA3 (oligo-1,6-glucosidase IMA3): enables, IDA PMID:24649402
- SUC2 (beta-fructofuranosidase SUC2): enables, IBA
